Intractable Pain
Homo sapiens, Rat Genome Database disease ontology annotations

Persistent pain that is refractory to some or all forms of treatment.

Identifier: DOID:9004443
Synonyms: intractable pains; Refractory Pain; refractory pains
Parent terms: is a Pain
Evidence codes: EXP inferred from experiment

Genes annotated directly (1):
- CXCL8 (C-X-C motif chemokine ligand 8): EXP from CTD PMID:11280320
